GO term: negative regulation of triglyceride catabolic process
Species: Sus scrofa
Database: Gene Ontology annotations
Description: Any process that decreases the frequency, rate, or extent of the chemical reactions and pathways resulting in the breakdown of triglyceride.
Identifier: GO:0010897
Synonyms: negative regulation of triacylglycerol catabolic process
Parent terms: is a regulation of triglyceride catabolic process; is a negative regulation of lipid catabolic process; is a negative regulation of triglyceride metabolic process
Regulates: negatively regulates triglyceride catabolic process
Aspect: biological process
Evidence codes: IBA biological aspect of ancestor; IEA electronic annotation

Genes annotated directly (3):
- PLIN1 (perilipin 1): involved in, IEA
- APOC3 (apolipoprotein C3): involved in, IBA; IEA
- PAK4 (p21 (RAC1) activated kinase 4): involved in, IEA
